cul4a-ring e3 ubiquitin ligase complex
Homo sapiens, Harmonizome dataset GO Cellular Component Annotations 2015

A ubiquitin ligase complex in which a cullin from the Cul4A subfamily and a RING domain protein form the catalytic core; substrate specificity is conferred by an adaptor protein. (Gene Ontology, GO_0031464)

Link: http://amigo.geneontology.org/amigo/term/GO:0031464
Set type: cellular component

Genes (9):
CDKN1B, CRBN, CUL4A, DDB1, DTL, ERCC8, GLMN, RBX1, TRPC4AP
